Organism: Homo sapiens
Source: DISEASES (Jensen lab), knowledge channel; confidence from 1 to 5

Genes annotated directly (2):
- ASXL1 (ASXL transcriptional regulator 1): confidence 5, MedlinePlus
- LEMD3 (LEM domain containing 3): confidence 5, MedlinePlus

Term: Buschke-Ollendorff syndrome
A syndrome characterized by multiple subcutaneous nevi or nodules and osteopoikilosis that has material basis in heterozygous mutation in the LEMD3 gene on chromosome 12q14.3.
Identifier: DOID:0111536
Synonyms: BOS; dermatofibrosis lenticularis disseminata; dermatofibrosis lenticularis disseminata with osteopoikilosis; dermatoosteopoikilosis; disseminated dermatofibrosis with osteopoikilosis; LEMD3-RELATED CONDITION
Parent terms: is a autosomal dominant disease; is a syndrome; is a Isolated Osteopoikilosis
